Organism: Saccharomyces cerevisiae S288C
Source: Alliance of Genome Resources disease annotations
Evidence codes: IEA electronic annotation

Associated genes (1):
- GEF1 (Gef1p): implicated via orthology, IEA based on CLCN4 (Hsa)

Disease: Raynaud-Claes syndrome
A syndromic X-linked intellectual disability characterized by borderline to severe intellectual disability, impaired language development, and variable additional features including; behavioral problems, psychiatric disorders, seizures, progressive ataxia, brain abnormalities, and facial dysmorphisms that has material basis in heterozygous or hemizygous mutation in the CLCN4 gene on chromosome Xp22.2.
Identifier: DOID:0112060
Synonyms: CLCN4-RELATED CONDITION; CLCN4-RELATED DISORDER; CLCN4-RELATED X-LINKED INTELLECTUAL DISABILITY SYNDROME; INTELLECTUAL DISABILITY, X-LINKED 49; mental retardation, X-linked 15; mental retardation, X-linked 49
Parent terms: is a syndromic X-linked intellectual disability; is a X-linked dominant disease
